Phenotype: chondrocyte intercalation involved in growth plate cartilage morphogenesis
Species: Danio rerio
Database: ZFIN single-gene phenotypes, by affected structure or process
Description: The orderly movement of a chondrocyte from one site to another that contributes to the shaping of growth plate cartilage in an endochondral bone.
Identifier: GO:0003428
Parent terms: is a cell migration; part of growth plate cartilage morphogenesis; part of convergent extension involved in organogenesis
Aspect: biological process

Genes whose perturbation gives this phenotype (5):
- ext2 (exostosin glycosyltransferase 2): (arrested) ext2<to273b/to273b> ZDB-PUB-110110-31
- gnptab (N-acetylglucosamine-1-phosphate transferase subunits alpha and beta): (disrupted) y1Tg + MO1-gnptab ZDB-PUB-091023-51; (disrupted) y1Tg + MO2-gnptab ZDB-PUB-091023-51
- psmb1 (proteasome 20S subunit beta 1): (decreased process quality) psmb1<hi2939Tg/hi2939Tg> ZDB-PUB-240823-2
- slc35b2 (solute carrier family 35 member B2): (arrested) slc35b2<to216z/to216z> ZDB-PUB-110110-31
- uxs1 (UDP-glucuronate decarboxylase 1): (disrupted) uxs1<hi954Tg/hi954Tg> ZDB-PUB-110110-31
